Kinase: CAMK4 (calcium/calmodulin dependent protein kinase IV)
Species: Homo sapiens
Database: PTMsigDB
Category: kinase substrate sites curated by PhosphoSitePlus

Substrates and sites (8):
- STMN1 (stathmin 1): S16
- CAMK2A (calcium/calmodulin dependent protein kinase II alpha): S332
- PHB2 (prohibitin 2): S91
- HNRNPL (heterogeneous nuclear ribonucleoprotein L): S544
- NOVA2 (NOVA alternative splicing regulator 2): T27; S194; S25
- CREB1 (cAMP responsive element binding protein 1): S119
- HDAC5 (histone deacetylase 5): S498; S259
- RELA (RELA proto-oncogene, NF-kB subunit): S536
